Relations of Homo sapiens DDAH1 in MSigDB transcription factor motif sets, through Pathway Commons

DDAH1 has its expression controlled by FOXO4; MYOG; TAL1; TCF3; TCF4; TFDP1; YY1; ZBTB14; ZEB1.